Food anaphylaxis
Homo sapiens, DisGeNET, all sources

UMLS: C0685898
Class: Disease or Syndrome

Score below 0.1, mostly text-mined (9):
- ABL1 (ABL proto-oncogene 1, non-receptor tyrosine kinase)
- APCS (amyloid P component, serum)
- FCGR2B (Fc gamma receptor IIb)
- IL13 (interleukin 13)
- SH2D1A (SH2 domain containing 1A)
- MTTP (microsomal triglyceride transfer protein)
- CHIC2 (cysteine rich hydrophobic domain 2)
- IL33 (interleukin 33)
- NLRP3 (NLR family pyrin domain containing 3)
